mmu-miR-1231-5p
Mus musculus, DIANA-TarBase v9

Targets supported by HITS-CLIP (3):
Zfp850, Pard6b, Cul2
